# hereditary sensory neuropathy type 1E

Organism: Homo sapiens
Source: Alliance of Genome Resources disease annotations
Evidence codes: IAGP association of genotype and phenotype

A hereditary sensory and autonomic neuropathy type 1 characterized by adult onset of progressive peripheral sensory loss, progressive hearing impairment, and early-onset dementia that has material basis in heterozygous mutation in the DNMT1 gene on chromosome 19p13.

Associated genes (1):
- DNMT1 (DNA methyltransferase 1): implicated, IAGP

Identifier: DOID:0070158
Synonyms: dementia, deafness, and sensory neuropathy; DNMT1-related dementia, deafness, and sensory neuropathy; Hearing loss ankle anomalies and neurological regression-dementia; hereditary sensory and autonomic neuropathy type 1E; hereditary sensory and autonomic neuropathy type 1 with dementia and hearing loss; hereditary sensory and autonomic neuropathy, type IE
Parent terms: is a hereditary sensory and autonomic neuropathy type 1; is a dementia; is a syndrome; is a Congenital Limb Deformities; is a Deafness
